Mitochondrial Respiratory Chain Deficiencies
Homo sapiens, Enrichr library GeDiPNet 2023

Set type: genes associated with a disease
Resource: http://gedipnet.bicnirrh.res.in/

Genes (9):
- FOXRED1 (FAD dependent oxidoreductase domain containing 1)
- MGME1 (mitochondrial genome maintenance exonuclease 1)
- MPV17 (mitochondrial inner membrane protein MPV17)
- NOL3 (nucleolar protein 3)
- NOS2 (nitric oxide synthase 2)
- NUBPL (NUBP iron-sulfur cluster assembly factor, mitochondrial)
- POLG (DNA polymerase gamma, catalytic subunit)
- SCO1 (synthesis of cytochrome C oxidase 1)
- SOD2 (superoxide dismutase 2)
